Transcription factor: Tbx6 (T-box 6) (part 1 of 3)
Species: Mus musculus
Database: UniBind robust binding sites
Method: ChIP-seq peaks with a well-placed motif match, within 1000 bases of a transcription start site; from most of the collection's experiments

Genes with a site, most supported first (6960):
Xkr4, Tcea1, ENSMUSG00000097797, ENSMUSG00000093970, Mybl1, Sgk3, Cops5, Cspp1, Sulf1, Slco5a1, Tram1, Kcnb2, Terf1, Rpl7, Rdh10, Ube2w, Gm38342, Eloc, D030040B21Rik, Jph1, Mcm3, Efhc1, Smap1, Adgrb3, ENSMUSG00000096829,
Phf3, Ptp4a1, Prim2, 1700001G17Rik, Bag2, Zfp451, Imp4, Vma22, Ptpn18, Cfc1, Amer3, ENSMUSG00000045815, Arhgef4, Smim39, Hs6st1, ENSMUSG00000102202, Kansl3, Cnnm4, Ankrd39, Sema4c, ENSMUSG00000087589, Cox5b, Inpp4a, ENSMUSG00000102231, ENSMUSG00000102650,
Mrpl30, Mitd1, Eif5b, Txndc9, Rev1, Rpl31, Pou3f3, ENSMUSG00000060424, Gm20646, Tpp2, Poglut2, Bivm, Slc40a1, Gm28151, Tmeff2, Nabp1, Myo1b, Stat1, Gls, Ormdl1, Pms1, Gm28778, Asnsd1, Gm28551, Asdurf,
Hecw2, Sf3b1, Coq10b, ENSMUSG00000103030, Hspd1, Hspe1, Mars2, Satb2, ENSMUSG00000087022, Sgo2a, Bzw1, Clk1, Ppil3, Nif3l1, Ndufb3, Hycc2, Gm20257, Fzd7, Sumo1, Nop58, Nbeal1, Abi2, Zdbf2, ENSMUSG00000087561, ENSMUSG00000092705,
Klf7, Creb1, Mettl21a, Gm28982, Pikfyve, Idh1, Map2, Unc80, Bard1, Atic, Fn1, Apol7d, 4933417E11Rik, Mreg, ENSMUSG00000093956, ENSMUSG00000093843, Marchf4, Tns1, Rufy4, Arpc2, Aamp, Pnkd, Ctdsp1, Rnf25, Stk36,
Ttll4, Cdk5r2, Cnppd1, Retreg2, Glb1l, Stk16, Tuba4a, Gm28294, Ptprn, Dnpep, Des, Speg, Asic4, Slc4a3, Acsl3, Utp14b, Serpine2, 2310015K22Rik, Cul3, Dock10, Agfg1, ENSMUSG00000093782, Trip12, Fbxo36, Itm2c,
2810459M11Rik, Nucleolin, ENSMUSG00000073627, Pde6d, Cops7b, Dis3l2, Gigyf2, Hjurp, Sh3bp4, Gbx2, LOC102637806, Drc11, 4930434B07Rik, ENSMUSG00000098368, Lrrfip1, Ube2f, Erfe, Per2, Hdac4, Gpc1, Dusp28, Capn10, Gpr35, Pask, Ppp1r7,
Hdlbp, Stk25, Gm28536, Ing5, D2hgdh, St8sia4, ENSMUSG00000096585, Slco4c1, Panct2, Macir, Gm53038, Gin1, Ppip5k2, ENSMUSG00000096193, Phlpp1, Gm20753, Vps4b, Clasp1, Rnu4atac, ENSMUSG00000107722, Gm27184, Tmem185b, Epb41l5, Ptpn4, Ccdc93,
Lypd1, Ccnt2, 2900009J06Rik, Mcm6, Dars1, Cxcr4, Cd55, ENSMUSG00000085526, Yod1, Rassf5, Srgap2, Fam72a, Rab29, Nucks1, Slc45a3, Gm29103, Elk4, Cdk18, Gm29629, Lemd1, Blacat1, Mir135b, Nuak2, Dstyk, Nfasc,
Pik3c2b, Ppp1r15b, Gm26616, Plekha6, Etnk2, Zbed6, Zc3h11a, Btg2, Gm38140, Adipor1, Klhl12, Gm37935, Rabif, Ppp1r12b, Ube2t, Lgr6, Rnpep, Csrp1, Phlda3, Pkp1, Kif21b, Gm15850, Inava, Lhx9, 4933436E23Rik,
Uchl5, Ro60, Gm29170, Rgs2, Ptgs2, Ptgs2os, Tpr, Odr4, Hmcn1, Ivns1abp, ENSMUSG00000100954, Swt1, Trmt1l, Edem3, 2810414N06Rik, 1700025G04Rik, Gm38238, Smg7, Dhx9, Glul, Teddm2, Mir8114, Gm29282, Gm9530, Stx6,
Lhx4, Cep350, ENSMUSG00000102833, Tor1aip1, Tor1aip2, Ralgps2, ENSMUSG00000101905, Tex35, Gm37634, Suco, Prrc2c, Gm37644, Ntmt2, Mettl18, Firrm, Ccdc181, Nme7, Blzf1, Atp1b1, Tiprl, Dcaf6, Mpc2, Gm16565, Styxl2, ENSMUSG00000091393,
Tada1, Pogk, Uck2, ENSMUSG00000102909, Aldh9a1, Gm37586, Uap1, Gm37748, Fcgr4, Gm26110, Mpz, Sdhc, Tomm40l, Dedd, Klhdc9, Vangl2, Ncstn, Copa, Pex19, Pea15a, Igsf9, Cfap45, 4933439K11Rik, Dusp23, Fmn2,
Sdccag8, Cep170, Akt3, Adss2, 4930527J03Rik, Hnrnpu, Drc8, Gm24405, Tfb2m, Cnst, Ahctf1, ENSMUSG00000073486, Psen2, Gm31728, Stum, Mixl1, Acbd3, Sde2, Tmem63a, Degs1l, Nvl, Cnih4, Wdr26, ENSMUSG00000081214, Lbr,
Degs1, Trp53bp2, ENSMUSG00000073482, Mia3, Dusp10, 1700056E22Rik, Mtarc2, Rab3gap2, Iars2, Gm37785, Eprs1, ENSMUSG00000097261, Kcnk2, ENSMUSG00000104507, Ptpn14, Smyd2, Prox1, Prox1os, Angel2, Flvcr1, ENSMUSG00000097845, Atf3, D730003I15Rik, Pacc1, Ppp2r5a,
Ints7, Dtl, Nek2, Gm38037, Slc30a1, 1700034H15Rik, Rcor3, Kcnh1, A730013G03Rik, Sertad4, Gm15867, Syt14, Utp25, Irf6, Lamb3, Plxna2, Gm6667, Akap12, Zbtb2, Gm21781, Rmnd1, Dcph1, Fbxo5, Gm21321, Lats1,
Ppil4, Ginm1, Zc3h12d, Tab2, Sash1, Stxbp5, ENSMUSG00000112146, Grm1, Shprh, Fbxo30, ENSMUSG00000097007, Epm2a, B230208H11Rik, ENSMUSG00000019865, Vta1, Cited2, Ect2l, Ccdc28a, ENSMUSG00000096977, Map3k5, Bclaf1, ENSMUSG00000069713, Mtfr2, Ahi1, E030030I06Rik,
Raet1e, H60b, Tbpl1, LOC139637970, Arg1, ENSMUSG00000112758, Akap7, Epb41l2, Samd3, L3mbtl3, Ptprk, Echdc1, ENSMUSG00000110830, Rspo3, Cenpw, Trmt11, Rnf217, Rwdd1, Tspyl1, Hdac2, Fyn, Rev3l, Traf3ip2os1, Slc60a2b, ENSMUSG00000097890,
Mfsd4b3-ps, Slc16a10, Rpf2, Fig4, Ak9, Mical1, Smpd2, Ppil6, Cd164, Foxo3, Afg1l, Snx3, 9030612E09Rik, Pdss2, Bend3, Mtres1, Cd24a, ENSMUSG00000111377, Atg5, Prep, Hace1, Ascc3, Sim1, Gopc, Nus1,
Mcm9, Msl3l2, Tbc1d32, Pkib, Gcc2, Ranbp2, P4ha1, Dnajb12, Ddit4, Anapc16, Ascc1, Psap, ENSMUSG00000112592, Pldi, Mir466j, Pald1, Nodal, Ppa1, Macroh2a2, Mir7662, Tacr2, Supv3l1, 4930507D05Rik, Ddx21, Gm47257,
Ddx50, Stox1, Dna2, Rufy2, Hnrnph3, Pbld2, Herc4, ENSMUSG00000045391, Sirt1, Ctnna3, Reep3, Jmjd1c, Nrbf2, Ado, Zfp365, Cabcoco1, Tmem26, Rhobtb1, A930033H14Rik, Cdk1, Ccdc6, ENSMUSG00000037747, Ipmk, Specc1l, Lrrc75b,
Susd2, Gstt2, Derl3, Mmp11, Chchd10, Lss, Col6a1, ENSMUSG00000112773, Pofut2, Gm10941, Ube2g2, Lrrc3, Pfkl, Gatd3a, Trappc10, ENSMUSG00000084496, Rrp1, Tektl1, Plpp2, Gzmm, Bsg, Gm25794, Rnf126, Gm48495, Cfd,
Med16, ENSMUSG00000095023, Wdr18, Abca7, Polr2e, Gpx4, Stk11, Atp5f1d, Midn, Cirbp, Fam174c, Pwwp3a, Ndufs7, Apc2, Pcsk4, Reep6, Gm15124, Gm15123, Mex3d, Mbd3, Tcf3, Atp8b3, Rexo1, Klf16, Csnk1g2,
Mob3a, Izumo4, Dot1l, Sf3a2, Plekhj1, Oaz1, Sppl2b, Lsm7, Timm13, Gng7, Slc39a3, Map2k2, Zbtb7a, Eef2, Matk, Apba3, Mrpl54, Pip5k1c, Cactin, Tbxa2r, Hmg20b, Fzr1, Nfic, Celf5, Gna11,
Tle2, Gm15917, Tle6, Sirt6, Zfp873, ENSMUSG00000112110, Nfyb, Txnrd1, Gm38560, Nopchap1, Gm37908, Nuak1, Gm47962, Polr3b, ENSMUSG00000097309, Rfx4, Mterf2, Cry1, Gm38575, Fbxo7, ENSMUSG00000097692, Hsp90b1, Ttc41, ENSMUSG00000092686, ENSMUSG00000056366,
Mybpc1, Arl1, Gm4925, Gas2l3, Tmpo, Nedd1, Lta4h, Ntn4, Nr2c1, Ndufa12, Tmcc3, Cep83, Cep83os, Cradd, 2310039L15Rik, Socs2, 5730420D15Rik, Gm48427, Btg1, Atp2b1, Gm34921, Gm15663, Ppp1r12a, Pawr, E2f7,
Osbpl8, Bbs10, Nap1l1, Phlda1, Gm28592, Krr1, Caps2, ENSMUSG00000087853, Thap2, Zfc3h1, Kcnmb4, Kcnmb4os2, Cct2, Frs2, Yeats4, Gm48772, Cpsf6, Mdm2, Rap1b, Gm37852, ENSMUSG00000112470, Gm4065, Dyrk2, Grip1, Grip1os3,
Helb, Hmga2, Gm15910, Msrb3, ENSMUSG00000086522, Lemd3, Tbk1, Kics2, Ppm1h, Mir8104, Gm36208, Mirlet7i, ENSMUSG00000112237, Tafa2, Slc16a7, Lrig3, Gm30539, Gm47972, Ctdsp2, Mettl1, Eef1akmt3, Cdk4, Os9, Arhgef25, Pip4k2c,
Dctn2, Ddit3, ENSMUSG00000092384, LOC139637967, Gli1, Nxph4, Lrp1, Nab2, ENSMUSG00000040195, ENSMUSG00000087163, Ptges3, Gls2, Spryd4, Cs, Coq10a, Rnf41, Esyt1, Gm29585, Zc3h10, Mir6917, Rab5b, Pym1, Mmp19, Dnajc14, Ormdl2,
Sarnp, Rdh5, Bloc1s1, Itga7, ENSMUSG00000076964, Sfi1, ENSMUSG00000082658, Drg1, Patz1, Limk2, Rnf185, 8430429K09Rik, Smtn, Morc2a, Tug1, 4921536K21Rik, Dusp18, Slc35e4, Sec14l4, Mtfp1, Sf3a1, Ccdc157, Tbc1d10a, Castor1, Ascc2,
Nf2, Ap1b1, Ewsr1, Rhbdd3, Kremen1, Znrf3, Urgcp, Ube2d-ps, Pold2, Ykt6, Tmed4, Ogdh, Ppia, H2az2, Ccm2, Gm24000, Hus1, Fignl1, C1d, 8430419K02Rik, 4933406G16Rik, Meis1, Gm12028, Spred2, Actr2,
Cep68, Slc1a4, Gm12034, Sertad2, Ugp2, Gm12043, Wdpcp, Mdh1, Otx1, Gm12052, B3gnt2, Commd1, Commd1b, Cct4, Usp34, Rel, Papolg, ENSMUSG00000084769, Efemp1, Cfap36, Sptbn1, Bod1, Nsg2, Nprl3, Npm1,
Kcnmb1, ENSMUSG00000082309, Pank3, C1qtnf2, Pwwp2a, Rnf145, Clint1, Sox30, Timd6, Zfp62, Mgat1, Cnot6, Mgat4b, Hnrnph1, Zfp2, Col23a1, Rmnd5b, Trappc2b, Jade2, Gm39822, Ube2b, Gm12204, Cdkl3, Skp1, Tcf7,
Vdac1, Aff4, Uqcrq, Shroom1, Gm74490, Septin8, Kif3a, A430108G06Rik, Rad50, Mir7671, Irf1, Gm12224, ENSMUSG00000086039, Lyrm7, Hint1, Tnip1, Anxa6, Gm2a, Fat2, Hand1, Irgm2, Zfp672, ENSMUSG00000087347, Sh3bp5l, Guk1,
2310033P09Rik, ENSMUSG00000072898, Arf1, Snap47, Jmjd4, Or2b11, Flcn, ENSMUSG00000087249, Cops3, ENSMUSG00000098502, Rai1, 4930412M03Rik, Srebf1, Tom1l2, Drc3, Gid4, Atpaf2, Alkbh5, Mief2, Mir5100, Shmt1, Tmem11, Map2k3, Map2k3os, Aldh3a2,
Gm45605, Mapk7, Epn2, Ulk2, Ncor1, Pigl, Cenpv, Ubb, ENSMUSG00000087120, Snord49b, Snord49a, 2410006H16Rik, Lrrc75a, Mmgt2, Gm10428, Tvp23b, Hs3st3b1, 9630013K17Rik, Cox10, ENSMUSG00000087497, Hs3st3a1, Elac2, Map2k4, Mir6923, Myh4,
ENSMUSG00000087058, Ntn1, Myh10, Pfas, Ctc1, Borcs6, ENSMUSG00000072809, Tmem107, Snord118, Gm12306, Per1, Hes7, Cntrob, Trappc1, Kcnab3, Kcnab3os, Rnf227, Chd3, Tmem88, Dnah2, Efnb3, Wrap53, Trp53, Atp1b2, Mpdu1,
Mir1934, Eif4a1, Senp3, Tnfsf13os, Polr2a, Nlgn2, Tmem256, Tnk1, Kctd11, 2810408A11Rik, Neurl4, Gps2, Eif5a, Ybx2, Ctdnep1, Elp5, ENSMUSG00000105100, Gabarap, Phf23, Dlg4, Slc16a13, Gm21988, Rnasek, Alox15, Pelp1,
Med11, Zmynd15, Mink1, Chrne, Slc25a11, Rnf167, Pfn1, Eno3, Gm12319, Spag7, Kif1c, Inca1, Zfp3, Dhx33, Derl2, Mis12, Smim48, Slc13a5, ENSMUSG00000086951, Ankfy1, Zzef1, Cyb5d2, Camkk1, 4732414G09Rik, Ncbp3,
Mnt, Tsr1, Sgsm2, Srr, Smg6, Mir132, Mir212, 1700016P03Rik, Rpa1, Smyd4, Mir22hg, Rilp, Slc43a2, Pitpna, Inpp5k, Ywhae, Rflnb, Vps53, Dbil5, Gemin4, Nxn, Timm22, Abr, Gosr1, Cpd,
Blmh, Coro6, Taok1, Nufip2, Myo18a, Sez6, Fam222b, Traf4, Tlcd1, Mir7653, Rab34, Proca1, Bltp2, Spag5, Aldoc, Sarm1, Tmem97, Gm17235, Lyrm9, ENSMUSG00000084969, ENSMUSG00000086474, Utp6, Suz12, Crlf3, Psmd11,
Rffl, ENSMUSG00000064856, Pex12, Hnf1b, Ddx52, Tada2a, Lhx1, Lhx1os, Mrm1, Myo19, Pigw, ENSMUSG00000092644, Usp32, Bcas3, Bcas3os2, Tbx2, 2610027K06Rik, Brip1, Brip1os, Ints2, Rnft1, Tubd1, Rps6kb1, Vmp1, Ptrh2,
Dhx40, Ska2, Prr11, Trim37, Gm11491, Rad51c, Tex14, ENSMUSG00000095969, ENSMUSG00000096205, ENSMUSG00000099291, ENSMUSG00000104856, Srsf1, Gm11508, Akap1, Scpep1, Hlf, Mbtd1, Nme2, Spag9, Tob1, Mycbpap, Lrrc59, Pdk2, Itga3, Dlx4,
Spop, ENSMUSG00000084856, Zfp652, Zfp652os, ENSMUSG00000085578, 4833417C18Rik, Gm37179, Atp5mc1, Hoxb9, Hoxb5, Hoxb5os, Hoxb3, Hoxb3os, Hoxb1, Gm11537, Nfe2l1, Cdk5rap3, D030028A08Rik, Sp2, Sp6, Gm11532, Scrn2, Tbkbp1, Npepps, Gm11592,
Arhgap23, Srcin1, Pip4k2b, Mir8102, Cwc25, Snora21, Rpl23, Fbxo47, Gm11630, Cacnb1, Gm11629, Med1, Cdk12, Erbb2, Ikzf3, Zpbp2, Ormdl3, Med24, Thra, Gm12359, Casc3, Rapgefl1, Cdc6, Rara, Igfbp4,
Krt19, Eif1, Jup, Fkbp10, P3h4, Klhl11, Odad4, Hspb9, Rab5c, Stat5b, Stat3, Coasy, Plekhh3, Ezh1, Vps25, Wnk4, Coa3, Cntd1, Aarsd1, Rundc1, Gm27029, Ptges3l, Rpl27, Vat1, Rnd2,
Nbr1, Brca1, ENSMUSG00000065820, Rdm1, ENSMUSG00000065767, ENSMUSG00000064702, ENSMUSG00000065944, Etv4, Mpp3, Mpp2, Lsm12, Tmub2, Atxn7l3, Ubtf, Rundc3a, Slc25a39, Grn, Gpatch8, Fzd2, Adam11, Eftud2, Dnaaf19, C1ql1, Nmt1, Hexim1,
Hexim2, Spata32, ENSMUSG00000085360, Arhgap27, ENSMUSG00000085733, Rprml, Nsf, Crhr1, Mapt, Gm22743, ENSMUSG00000105413, Kansl1, ENSMUSG00000086222, Myl4, Tlk2, ENSMUSG00000099681, Tanc2, Map3k3, Limd2, ENSMUSG00000075480, Ddx42, Ccdc47, Ftsj3, Psmc5, Smarcd2,
Tcam1, Ern1, Polg2, Ddx5, Cep95, Nol11, Helz, ENSMUSG00000059706, Mir7223, Cep112, Axin2, Amz2, Prkar1a, ENSMUSG00000087393, Abca8b, Map2k6, Sox9, Cog1, Mtnap1, Vcf1, Dnai2, Grin2c, Ush1g, Otop2, Cdr2l,
Kctd2, Atp5pd, Sumo2, Nup85, Gga3, Mrps7, Slc25a19, Grb2, Tmem94, Tsen54, Smim5, Recql5, Sap30bp, H3f3b, Trim65, Mrpl38, Acox1, Ten1, Srp68, Exoc7, ENSMUSG00000064588, Rnf157, Mfsd11, Srsf2, ENSMUSG00000086902,
Tnrc6c, Afmid, Tk1, Socs3, Cyth1, Cep295nl, C1qtnf1, Gm11752, Eif4a3, Sgsh, Slc26a11, Mir1932, Endov, A930037H05Rik, Chmp6, Gm11766, Baiap2, Gm11767, Slc38a10, ENSMUSG00000085636, ENSMUSG00000043993, Bahcc1, ENSMUSG00000085501, 0610009L18Rik, Faap100,
Hgs, Arl16, Slc25a10, ENSMUSG00000086929, Mcrip1, P4hb, Alyref, Anapc11, Npb, Mafg, ENSMUSG00000053613, Cenpx, Lrrc45, Rac3, Dus1l, Fasn, Slc16a3, Ogfod3, Hexd, Narf, Fn3krp, Fn3k, Rab10, Asxl2, 1110002L01Rik,
Dtnb, Dnmt3a, Dnajc27, Adcy3, Cenpo, Ptrhd1, Ncoa1, Fkbp1b, Mfsd2b, Hs1bp3, Pum2, Wdr35, Gm48886, Msgn1, Smc6, Gen1, Rad51ap2, Platr19, ENSMUSG00000097627, Mycn, Lratd1, Trib2, ENSMUSG00000097580, Greb1, Slc66a3,
Kcnf1, Asap2, Cpsf3, ENSMUSG00000062352, Adam17, Gm49586, Ywhaq, Gm4419, Klf11, Rrm2, Id2, ENSMUSG00000113669, Sox11, Rps7, Pxdn, Sh3yl1, Acp1, Lamb1, Cbll1, Dus4l, Cog5, Prkar2b, Ccdc71l, Nampt, Atxn7l1,
Twist1, Bzw2, Ankmy2, Etv1, Arl4a, Arl4aos, Ifrd1, Gm7008, Mir1938, Dock4, Zfp277, Dnajb9, Mir5627, Gm34304, Prkd1, G2e3, Coch, Nubpl, Arhgap5, ENSMUSG00000064663, 1700031P21Rik, Gm35818, Gm47552, Eapp, ENSMUSG00000096349,
Ppp2r3c, Prorp, Mbip, Nkx2-9, ENSMUSG00000089894, Pax9, Foxa1, Sec23a, Gm22973, Mia2, Gm527, Klhl28, Togaram1, Mis18bp1, Rps29, ENSMUSG00000099021, ENSMUSG00000105788, ENSMUSG00000106279, Lrr1, Mgat2, Rpl36al, Pole2, Gm47545, Klhdc2, ENSMUSG00000099250,
ENSMUSG00000105145, ENSMUSG00000105398, ENSMUSG00000095776, Atl1, Map4k5, Sav1, Nin, Trim9, ENSMUSG00000112945, Tmx1, Frmd6, ENSMUSG00000113900, Actr10, Arid4a, 3110056K07Rik, Dact1, Daam1, Jkamp, L3hypdh, Lrrc9, Ppm1a, 4930447C04Rik, Six6, Gm26709, Trmt5,
Slc38a6, Hif1a, ENSMUSG00000087700, Sertad4b-ps, Ppp2r5e, Wdr89, Sgpp1, 4930426I24Rik, Hspa2, Plekhg3, Mir5135, AI463170, Fntb, Churc1, Pals1, Atp6v1d, Eif2s1, Vti1b, Rdh11, Rad51b, Zfyve26, Zfp36l1, ENSMUSG00000112545, Actn1, Dcaf5,
Galnt16, ENSMUSG00000097801, Erh, Slc39a9, Susd6, Gm47941, Srsf5, ENSMUSG00000112880, Med6, Map3k9, ENSMUSG00000113303, Pcnx1, Sipa1l1, Rbm25, Riox1, Gm26571, Acot2, Acot3, Gm40474, Mideas, Rnf113a2, Aldh6a1, Lin52, Vrtn, Ltbp2,
Ylpm1, Prox2, Dlst, Mlh3, Nek9, Fos, Jdp2, Gm47863, Ttll5, Erg28, Tgfb3, Gm48008, Esrrb, Irf2bpl, Cipc, Gstz1, Pomt2, Sptlc2, Adck1, Gm5655, Nrxn3, Gtf2a1, ENSMUSG00000086689, Sel1l, 4930559C10Rik,
Flrt2, Galc, Gm47439, Spata7, Zc3h14, Ttc8, Foxn3, Nrde2, Gm10433, Gm48296, Calm1, Gm49703, Rps6ka5, Gm53034, Ppp4r3a, D130020L05Rik, ENSMUSG00000077058, Tc2n, Trip11, ENSMUSG00000093579, Cpsf2, Ndufb1, Golga5, Ubr7, Gm20604,
Gon7, Gm28051, Btbd7, Ddx24, Ppp4r4, Serpina3i, Gsc, ENSMUSG00000114826, Dicer1, Clmn, Syne3, Gm47648, Atg2b, Gskip, Papola, Vrk1, Gm16087, Gm16084, ENSMUSG00000113415, Bcl11b, Ccdc85c, Evl, Gm16596, Yy1, Gm34220,
Slc25a29, Mir345, ENSMUSG00000098709, ENSMUSG00000095147, Dync1h1, Gm35558, Gm26912, Rcor1, Traf3, Gm266, Eif5, Ckb, Coa8, Bag5, Klc1, Zfyve21, Xrcc3, Ppp1r13b, Atp5mj, Inf2, Adss1, Siva1, Nudt14, Btbd6, Pacs2,
Tex22, Crip2, Tedc1, Tmem121, Ncapg2, D430020J02Rik, Mir153, Sp8, Gm48530, 2810429I04Rik, Gdi2, Asb13, Calml3, Akr1c13, ENSMUSG00000053499, Adarb2, Wdr37, Gm48374, Idi1, Gm48574, Larp4b, ENSMUSG00000088609, Heatr1, Ero1b, Lyst,
B3galnt2, Tbce, Ggps1, Arid4b, Mplkip, Sugct, Cdk13, Trim27, Zkscan3, Zkscan8, H2ac14-ps, ENSMUSG00000105238, H2bc14, H4c11, H4c12, H2ac15, H2bc15, ENSMUSG00000105580, H3c11, H4c9, C230035I16Rik, H4c8, Gm11335, H4c6, H3c6,
H4c4, H2bc6, ENSMUSG00000080741, H1f4, H2bc4, H2ac6, ENSMUSG00000104997, H4c3, H1f2, H4c2, ENSMUSG00000075029, H1f1, Carmil1, Gmnn, BC005537, Acot13, Tdp2, Sox4, E2f3, Exoc2, ENSMUSG00000056257, ENSMUSG00000086144, Foxc1, ENSMUSG00000113935, Gmds,
ENSMUSG00000113965, Wrnip1, Pxdc1, Gm15908, Prpf4b, Eci2, Cdyl, Gm48706, Ppp1r3g, Fars2, Lyrm4, ENSMUSG00000114708, Gm29458, Rreb1, Dsp, ENSMUSG00000103789, Txndc5, ENSMUSG00000114638, Bloc1s5, Gm47400, Slc35b3, ENSMUSG00000096932, Gm47061, Gcnt2, ENSMUSG00000114662,
Tmem170b, Tbc1d7, Gfod1, Nol7, Mcur1, Gm33195, Gm27007, Jarid2, Gm47448, Mylip, Atxn1, Rbm24, Tpmt, Kdm1b, Dek, ENSMUSG00000114681, A930002C04Rik, Rnf144b, Id4, ENSMUSG00000097375, Ptpdc1, Ninj1, Card19, Bicd2, Cenpp,
Nol8, S1pr3, Gadd45g, Nfil3, Sptlc1, Gm16578, Gm48623, ENSMUSG00000080454, Higd2a, Nop16, Rnf44, Tspan17, Uimc1, Nsd1, Rab24, F12, Grk6, Dbn1, Pdlim7, Ddx41, ENSMUSG00000114633, Macroh2a1, Tifab, Neurog1, Cxcl14,
Gm10782, Slc25a48, Smad5, ENSMUSG00000098328, ENSMUSG00000098614, ENSMUSG00000098732, Klhl3, Hnrnpa0, 1700066J03Rik, Kif27, Hnrnpk, Rmi1, Rpl13-ps2, ENSMUSG00000021557, ENSMUSG00000114526, Isca1, ENSMUSG00000089875, Dapk1, Fancc, Ercc6l2, Zfp367, Gm47513, Cdc14b, Ctsl, Cdk20,
ENSMUSG00000113696, ENSMUSG00000110393, Ptdss1, Mterf3, Zfp874a, Gm38307, Zfp87, Gm26965, Zfp748, 9430065F17Rik, Fastkd3, Mtrr, ENSMUSG00000113121, Gm48593, Tent4a, Ice1, Irx2, ENSMUSG00000093587, Gm8062, Trip13, Brd9, Tppp, Gm15912, Cep72, Exoc3,
Sdha, Ccdc127, Erap1, ENSMUSG00000081816, Rfesd, Arb2a, Arrdc3, ENSMUSG00000089827, Lysmd3, Polr3g, Mblac2, Cetn3, ENSMUSG00000097793, ENSMUSG00000076958, Hapln1, ENSMUSG00000089940, Tmem167, Xrcc4, Rps23, Zcchc9, Msh3, Dhfr, Zfyve16, Cmya5, Tent2,
Dmgdh, Bhmt2, Scamp1, Ap3b1, Gm9776, Zbed3, Crhbp, Gm48730, Sv2c, ENSMUSG00000100475, Hmgcr, Enc1, Fcho2, Tnpo1, Ptcd2, Mrps27, Bdp1, Ccdc125, Kdg4, Ccnb1, Gm47533, Trappc13, Trim23, Shld3, Ppwd1,
Cenpk, Adamts6, Shisal2b, ENSMUSG00000042590, Kif2a, Zswim6, Ercc8, Ndufaf2, Elovl7, Depdc1b, ENSMUSG00000090358, Pde4d, Plk2, Gpbp1, Map3k1, Ccno, Mcidas, Gzmk, Snx18, Fst, Gm47040, Itga1, Gm49395, Isl1, Emb,
Gm17509, Fgf10, ENSMUSG00000086709, Nnt, ENSMUSG00000116207, Hmgcs1, Nim1k, ENSMUSG00000114369, Flnb, Abhd6, Pxk, Pdhb, Fam107a, Cadps, Atxn7, Gm47743, Gm21738, Nudt13, Cfap70, Anxa7, Chchd1, ENSMUSG00000097577, Zswim8, Camk2g, Gm30108,
Vcl, Ap3m1, Adk, Kat6b, Samd8, Vdac2, Dlg5, Gm47906, ENSMUSG00000114288, Gm32307, Zmiz1, Gm47920, Ppif, ENSMUSG00000104183, ENSMUSG00000077081, Anxa11, Slmap, Arf4, ENSMUSG00000090861, Pde12, ENSMUSG00000096052, Mir7672, Il17rd, Arhgef3, Tasor,
Erc2, Wnt5a, Cacna1d, Dcp1a, Tkt, Prkcd, Rft1, Sfmbt1, Capn7, Sh3bp5, ENSMUSG00000088487, Dph3, Oxnad1, Timm23, Parg, Gm48914, Ogdhl, ENSMUSG00000097794, Slc18a3, Frmpd2, Bmpr1a, Gm49024, Ccser2, Cdhr1, Tspan14,
Txndc16, Gpr137c, Styx, Gnpnat1, ENSMUSG00000088769, Fermt2, Gm49124, Gm37257, Bmp4, Cdkn3, ENSMUSG00000115100, Samd4, ENSMUSG00000115410, Wdhd1, Socs4, Gm49150, Ktn1, Otx2, Otx2os1, Ap5m1, Exoc5, Naa30, Parp2, Rpph1, Osgep,
Apex1, Pip4p1, Gm49342, Pnp, Rnase4, Ang, Ndrg2, Zfp219, Gm49086, Mettl3, Sall2, Gm43434, Dad1, Abhd4, Slc7a7, Lrp10, ENSMUSG00000115767, Rem2, Prmt5, Cirop, Efs, Myh6, Ngdn, Thtpa, Ap1g2,
Dhrs2, Carmil3, Nrl, Pck2, Dcaf11, ENSMUSG00000053588, Emc9, Rnf31, Psme2, Irf9, Tm9sf1, Gm49747, Gmpr2, Nedd8, Rabggta, Dhrs1, Nop9, Nfatc4, Nynrin, Sdr39u1, Atp12a, Mphosph8, Btf3-ps18, Pspc1, ENSMUSG00000086486,
Xpo4, Lats2, Gm49361, Ska3, Mrpl57, Micu2, ENSMUSG00000097303, Fgf9, Cab39l, Setdb2, Shisa2, Mtmr6, ENSMUSG00000101797, Sacs, Kpna3, Spryd7, Dleu2, ENSMUSG00000102151, Rnaseh2b, Ints6, Fdft1, Gata4, Fam167a, Xkr6, Kif13b,
Fbxo16, Elp3, Trim35, 1700001G11Rik, Dpysl2, Gm5464, Gm9570, Ebf2, ENSMUSG00000093744, 1700120O09Rik, Kctd9, Cdca2, Chmp7, Rhobtb2, Pdlim2, Sorbs3, Gm49417, Ppp3cc, Polr3d, Mir320, Reep4, Nudt18, Fhip2b, Xpo7, Gfra2,
Rcbtb2, Itm2b, Lrrc63, Lcp1, Tpt1, Gm4285, Tsc22d1, Akap11, Dgkh, Rgcc, Kbtbd7, Kbtbd6, Wbp4, Elf1, Gm9748, Pcdh8, Gm49542, Tdrd3, Dach1, Bora, Mzt1, Klf5, Klf12, ENSMUSG00000115821, Mycbp2,
Gpc6, Sox21, Sox21os1, Cldn10, Farp1, Stk24, Dock9, Ubac2, ENSMUSG00000102112, Gm5089, Zic5, Zic2, 2610035F20Rik, Gm22031, Rimoc1, Gm2093, Prkaa1, Rictor, Gm38282, Lifr, Egflam, Gm16029, Cplane1, Lmbrd2, Skp2,
Dnajc21, Brix1, Rad1, Golph3, 1810049J17Rik, Pdzd2, Drosha, 6030458C11Rik, Basp1, Gm5468, Myo10, Zfp622, Otulin, Trio, Dap, Ropn1l, Gm49208, Marchf6, Sema5a, Snhg18, Cpq, Rida, Pop1, Kcns2, Cox6c,
Fbxo43, Rnf19a, Ankrd46, Pabpc1, Gm34529, Gm16137, Ncald, Klf10, Azin1, Gm49077, Rims2, Lrp12, Zfpm2, Emc2, Gm10373, Eny2, Nudcd1, Sybu, Eif3h, Utp23, Med30, Ext1, Samd12, Dscc1, Deptor,
Gm9920, Has2os, Zhx2, 9130401M01Rik, Zhx1, Gm29394, Atad2, Fam91a1, Tmem65, Sqle, Washc5, Nsmce2, Trib1, ENSMUSG00000097493, Myc, Cyrib, Adcy8, ENSMUSG00000116289, St3gal1, ENSMUSG00000093387, Khdrbs3, Gm16308, ENSMUSG00000096173, Trappc9, Chrac1,
Ago2, Ptk2, Gm49066, ENSMUSG00000099958, Arc, Them6, Gm28502, Zfp41, ENSMUSG00000099034, Rhpn1, Mafa, Zc3h3, Eef1d, Tigd5, Gfus, Gpaa1, Dgat1, Cpsf1, Tonsl, Kifc2, Zftraf1, Foxh1, Ppp1r16a, Lrrc24, Commd5,
Gm35933, Myh9, Foxred2, Eif3d, Cacng2, ENSMUSG00000092375, Ift27, Gm49694, ENSMUSG00000099059, Tst, Mpst, Gga1, ENSMUSG00000084864, Pdxp, Lgals1, Gcat, Micall1, Polr2f, 1700088E04Rik, Sox10, Pla2g6, Maff, Gm49552, Kdelr3, Ddx17,
Josd1, Gtpbp1, Dnal4, Cbx6, Npcd, ENSMUSG00000116125, Pdgfb, Rpl3, ENSMUSG00000105167, Mief1, Atf4, A430088P11Rik, Sgsm3, Mrtfa, 4930483J18Rik, Slc25a17, Rbx1, Ep300, ENSMUSG00000080527, ENSMUSG00000103520, Tef, Gm17597, Gm49476, Tob2, Aco2,
Phf5a, Pmm1, Xrcc6, Desi1, Ccdc134, Srebf2, Septin3, Smdt1, Naga, Pheta2, Ndufa6, Tcf20, Serhl, Poldip3, Rnu12, Cyb5r3, Gm49463, Arfgap3, Pacsin2, Ttll1, Tspo, Mpped1, Mir6392, Nup50, 5031439G07Rik,
Fbln1, Ppara, Ttc38, Celsr1, Gramd4, Tbc1d22a, Brd1, Creld2, Alg12, Pim3, Selenoo, Tubgcp6, Mapk12, Plxnb2, Dennd6b, Ncaph2, Lmf2, Cpt1b, Chkb, ENSMUSG00000079242, Gm44502, Mapk8ip2, Shank3, ENSMUSG00000118456, Rabl2,
Kif21a, Slc2a13, ENSMUSG00000109770, Zcrb1, Pphln1, Prickle1, D030018L15Rik, 4833422M21Rik, Arid2, Slc38a1, Slc38a4, Pced1b, Amigo2, Rapgef3, Hdac7, Cacnb3, Drc2, Fkbp11, Arf3, Lmbr1l, Tuba1b, ENSMUSG00000116223, Tuba1a, Gm49450, Tuba1c
